Organism: Homo sapiens
Source: miEAA, miRTarBase mature

microRNAs (6):
hsa-miR-153-5p, hsa-miR-3189-3p, hsa-miR-450a-1-3p, hsa-miR-4747-5p, hsa-miR-5196-5p, hsa-miR-6813-3p

microRNA set: OR1E1
